Organism: Mus musculus
Source: Mouse Genome Informatics, Mammalian Phenotype annotations of single-gene genotypes

Genes whose perturbation gives this phenotype (19):
- Cacna1b (calcium channel, voltage-dependent, N type, alpha 1B subunit): Cacna1b<tm1Ksw>/Cacna1b<tm1Ksw> PMID:15870896
- Cacna1e (calcium channel, voltage-dependent, R type, alpha 1E subunit): Cacna1e<tm1.1Tsch>/Cacna1e<tm1.1Tsch> PMID:15630454
- Chrm3 (cholinergic receptor, muscarinic 3, cardiac): Chrm3<tm1Jwe>/Chrm3<tm1Jwe> PMID:15220195
- Crebbp (CREB binding protein): Crebbp<tm1Few>/Crebbp<tm1Few> PMID:15146178; Crebbp<tm1Few>/Crebbp<+> PMID:15146178
- Dbh (dopamine beta hydroxylase): Dbh<tm1Rpa>/Dbh<tm1Rpa> PMID:12959968
- Ffar1 (free fatty acid receptor 1): Ffar1<tm1Dgen>/Ffar1<tm1Dgen> PMID:18678612
- Foxa1 (forkhead box A1): Foxa1<tm1Gsc>/Foxa1<tm1Gsc> PMID:10049364; Foxa1<tm1Stf>/Foxa1<tm1Stf> PMID:10468578
- Ghr (growth hormone receptor): Ghr<tm1Jjk>/Ghr<tm1Jjk> PMID:15138153
- Gnas (GNAS complex locus): Gnas<tm1Kel>/Gnas<+> PMID:15273686
- Gper1 (G protein-coupled estrogen receptor 1): Gper1<tm1.1Lmlf>/Gper1<tm1.1Lmlf> PMID:18845638
- Gpr68 (G protein-coupled receptor 68): Gpr68<tm1Aha>/Gpr68<tm1Aha> PMID:22733973
- Hint2 (histidine triad nucleotide binding protein 2): Hint2<tm1.1Geno>/Hint2<tm1.1Geno> PMID:22961760
- Ncoa3 (nuclear receptor coactivator 3): Ncoa3<tm1.1Bwo>/Ncoa3<tm1.1Bwo> PMID:20534466
- Onecut1 (one cut domain, family member 1): Onecut1<tm1Flem>/Onecut1<tm1Flem> PMID:10825208
- Pcsk1 (proprotein convertase subtilisin/kexin type 1): Pcsk1<tm1Dfs>/Pcsk1<tm1Dfs> PMID:12145326
- Pcsk2 (proprotein convertase subtilisin/kexin type 2): Pcsk2<tm1Dfs>/Pcsk2<tm1Dfs> PMID:24456331
- Pdyn (prodynorphin): Pdyn<tm1(cre)Czer>/Pdyn<tm1(cre)Czer> PMID:17456788
- Pitpna (phosphatidylinositol transfer protein, alpha): Pitpna<tm1Vab>/Pitpna<tm1Vab> PMID:12788952; Pitpna<Gt(OST1152)Lex>/Pitpna<Gt(OST1152)Lex> PMID:12788952
- Scg5 (secretogranin V): Scg5<tm1Led>/Scg5<tm1Led> PMID:10089884

Phenotype: decreased circulating glucagon level
reduction in the blood concentration of the peptide hormone secreted by the alpha cells of the pancreas that normally plays an important role in regulation of blood glucose concentration, ketone metabolism, and several other biochemical and physiological processes
Identifier: MP:0002696
Synonyms: reduced circulating glucagon level
Parent terms: is a abnormal circulating glucagon level; is a decreased circulating hormone level
